Gene set: SLC25A6
Species: Homo sapiens
Database: Harmonizome dataset Pathway Commons Protein-Protein Interactions
Description: solute carrier family 25 (mitochondrial carrier; adenine nucleotide translocator), member 6. This gene is a member of the mitochondrial carrier subfamily of solute carrier protein genes. The product of this gene functions as a gated pore that translocates ADP from the cytoplasm into the mitochondrial matrix and ATP from the mitochondrial matrix into the cytoplasm. The protein is implicated in the function of the permability transition pore complex (PTPC), which regulates the release of mitochondrial products that induce apoptosis. The human genome contains several non-transcribed pseudogenes of this gene. [provided by RefSeq, Jun 2013] (NCBI Entrez Gene Database, 293)
Link: http://www.ncbi.nlm.nih.gov/gene/293
Set type: interacting protein
Association: protein-protein associations from low-throughput or high-throughput protein-protein interaction data
Measurement: association by data aggregation

Genes (1575):
HEATR1, UFL1, SEC16A, KRTCAP2, MYCBP, NDUFA9, PAICS, PCID2, AGO3, MFN2, MRPS34, SLC27A4, RPL21, DCAF7, NOC2L, PSPC1, ELAVL1, MMP2, GFAP, MAP1LC3A, ENOX2, TECR, KRT24, XRN2, RPL30,
EIF4B, SUMF2, RBM12B, F8, RALY, UBC, SRRT, WDR6, SLC7A9, CALM1, MYBBP1A, PIK3R3, SMC4, EIF4A1, FGD6, CBR3, RAB7A, ZNF326, MTCH1, EIF2S2, TAGLN2, PAK4, EIF3H, MRPL44, USP19,
RPL26, COX6C, PIK3R2, LMAN1, MSH5, MTHFD1, PCCB, INTS5, FLG, DDX41, IGHA1, SLC25A13, SMPD4, GABARAP, XRCC6, RPS20, HSPE1, HERC2, H1-6, RPLP0, INPPL1, NDUFB8, RAB13, IPO4, LARP1,
HPRT1, EIF3L, PDIA6, LGMN, NDUFB4, SLC25A18, MRPL21, MRPL20, DAP3, CCDC9, RPLP1, HLTF, CUL3, TRIP11, FASN, CAMK2G, CUTC, PIK3C2B, ZNF638, MRPS9, PSMD6, MRPS26, HELLS, FRS2, H2AC12,
PTPN14, EEF1A2, DHX33, PURA, BSG, PRKAR2A, PWP1, TRIM28, MYO1B, RANBP6, DDX17, MRPL14, TMX1, NDUFS2, PRSS23, SMAD3, QARS, BRAF, SYNCRIP, PSMC4, MRPL37, HACD3, DNAJC10, RPS8, HNRNPH1,
RPL19, H3-3A, SP1, NOTCH3, LDHB, DDX27, PABPN1, RBM28, RHOT1, KRT75, BCR, THOC1, KYAT3, KRT76, SRRM2, CDK18, MCM3, SHMT2, RPS24, HK1, RANBP9, TP53, HNRNPA1, RASSF8, ODR4,
UBL4A, TEC, PCMT1, SEC61B, LAMP1, BCAP31, FOXO3, CHD4, H2BC13, MTAP, NCAPG, RPL24, MRPL12, TARDBP, COX4I1, SART3, AKAP8, LUC7L2, CDC42EP1, UBA52, PRMT5, NCOA5, PELO, RIN1, TSC1,
ATAD3A, FAM91A1, HSPB1, VAMP8, ATP5F1B, RPL17, AFDN, SACK1G, SKIL, RPS14, FLNB, TFB1M, DDX24, TARBP2, RDH13, CCT5, GCN1, SKI, CPS1, TUBA1B, VAMP3, LLGL1, HAX1, MRPL43, NPLOC4,
MRPL32, U2AF2, ACP1, SYNGR1, GPAM, COXFA4, AGK, VAPB, TOR1B, TNFRSF10C, DENND4A, RB1, PCCA, CFL1, NACA, HSD17B10, PRPF38B, EXOSC1, ACTBL2, SLK, RPS13, G3BP1, STRBP, OTOP2, KRT13,
GSTP1, RPS19, EXOSC2, AKT1S1, SSB, SQOR, PHB2, MRPL19, ALPI, ITGB1, TCERG1, MCCC2, THNSL1, ATP5MK, PCYOX1, ARAP1, DPM3, RPS3A, MRPL15, MAGED2, PPP5C, COX5A, RPL15, TIMM21, CORO1C,
ERP29, HM13, ALDOA, EIF6, H2AC6, COPA, RAD50, NUP107, SNRPB2, SCO2, NEK9, ZNF300, YWHAH, RPS27L, PPP1CA, RBM10, SLAIN2, ATP1A3, RUVBL2, EEF1A1P5, SUMO2, HSP90AA2P, ALDH1L2, ERAL1, HSD17B12,
COPB1, CYFIP2, MRPL27, PSMC5, GNL3, PUF60, GTF3C3, DNAJA1, PRKDC, YARS2, IMPA1, MRPL55, PTPN12, RARS2, MRPL49, PPA1, DLAT, HADHB, CLPX, FGFR3, LMO7, RPL35, SDF4, SPTLC1, RPL31,
ATXN10, SLIRP, CHP1, TUBA4A, DNAJC11, DNAAF4, PCBD1, TNXB, CDK1, DNAJA2, ATG7, RPS4X, SURF1, NNT, SRSF4, PPM1B, HNRNPC, IRS1, H2BC21, GART, OSBPL3, ARAF, RPS10, SF3B3, TUBB,
TAB1, MRPL50, TTN, E2F3, ARG1, ACTB, AGO1, MMUT, CLTCL1, DYNC1H1, PDHB, RCC1L, RPL37A, STAU1, FLG2, PTPRJ, CLPP, KDELR2, SRPX, ALB, SOS1, NOLC1, MAP1S, TIAL1, ERP44,
MTREX, NAT1, SRSF1, ATP6V1B2, LZTR1, TRAFD1, SLC37A4, SFPQ, RBMX, SPINDOC, TNS2, ZBTB1, ASB8, CPSF1, MRPS18A, CLASP2, MATR3, IGF2BP3, PDK3, TRIM23, RPL27A, ARCN1, PDIA4, MTA2, ELMO2,
SNRPF, RPL18, CLTA, PPP6C, IPO5, MSI2, GBA1, LDHA, CUL1, DOCK4, SNRPD3, HDAC7, ECPAS, CCDC85C, RBFA, EFTUD2, SEC23A, PRTN3, FAR1, CLN3, SSBP1, H1-2, CYB5B, PRKCI, RPS4Y1,
IRAK1, RARS1, LRRK2, SLC25A3, ATG4B, CIAO2B, RPS15A, H2BC15, HNRNPUL2, PLSCR1, PCBP1, ZFYVE9, MRPL41, TOMM70, PTRH2, PRDX6, ANXA5, GMPS, TNPO2, PNKD, DOCK5, SEC23B, SHOC2, SIRT1, RPL10A,
HSPH1, POLR2H, CSNK1D, LMAN2, FOXK2, TMEM160, XPO5, TMLHE, WIPF2, RPL38, FTSJ3, TRAP1, GMDS, MRM3, NAXE, MYL1, GLDC, CSNK1A1, SDF2L1, ACOT8, SRSF2, PYCR1, NGRN, CKAP5, RBBP6,
PSTPIP2, H2BC11, RCN2, WBP2, PTGS2, HNRNPH3, SCAMP3, ATP5PF, RPUSD3, MRPS27, SYNJ2BP, CYP11A1, PHLDB3, NUMA1, EEF2, RANBP1, ALYREF, RPN2, VDAC3, INTS6, UQCRC1, PCBP2, VPS35, MAP4K5, H2AC25,
PPP2CA, RPS27, TIMM13, MGME1, EXOSC10, H2BC5, MAP3K3, PRPF8, HNRNPD, DHCR7, SMAP1, PCNA, RNF149, TIMM9, DSG1, CRTC1, CHD3, H2AC13, LSR, ARL8B, PPIA, WDR48, SLC25A31, PCLO, NDUFS3,
MRPS28, DNAJC7, RPS2, AARS2, ENY2, CCT4, GTF3C1, NDUFV3, SAFB, KRT9, SPTBN1, MAP3K1, MTPAP, RPS11, DKC1, MRPS22, SMC3, NUP160, UBD, CLASP1, H2BC9, RBM14, RPL3, DIAPH1, INTS3,
MARS1, ABHD10, RHBDD2, HNRNPM, PRDX5, KPNB1, UBR5, CSK, THOC6, CLN6, GPC6, KRT1, OSGEP, S100A11, RAB21, RPS5, IQCB1, ACADVL, NKRF, RAB1B, SNRPA, MLLT11, BAG4, RPN1, CGN,
NUCLEOLIN, ACADS, STAT1, MRPS25, IGF2BP2, DHX30, CTPS1, PKP2, H3C2, ABHD12, PSME3, HSP90AA1, FUS, ESYT2, XRCC5, RPS6, RO60, IQSEC1, RPL5, MAP4, PRKRA, ZFP36L2, SF3B1, EEF1A1, ACACA,
FNIP1, RFC1, ALPP, HUWE1, PYGB, MRPS18B, ACLY, SEC24B, TNRC6B, ALDH2, HSD17B4, PSMC6, PPP2R5E, CLPB, DICER1, H4C6, ATP6V1A, MMS19, HYOU1, VAPA, AP3B1, RPL13, CYP19A1, UQCRFS1, DNAJB5,
BCAS2, MOB1A, RPUSD4, IGKC, MLF2, ASB14, CMSS1, PRPF6, HIGD1A, H2AX, VARS2, DSP, ARL8A, LMNA, HNRNPCL1, CPSF7, KRT2, CAD, MRPL17, KHSRP, RAF1, ATAD3B, ATP5PD, KLC1, MRPL9,
ZCCHC8, SLC25A33, RTCB, MYL6, HSPA8, CPSF6, CNN3, RAB14, COA6, SMYD3, HSPA1L, EEF1G, FANCD2, C1orf116, SLC7A5, ECH1, DGAT2L7P, HSPBP1, TBC1D4, PFN1, SIK3, SLC25A19, CCT2, POFUT1, PRDX4,
MRPL13, H1-1, PEF1, SRGAP2, DDX6, HNRNPA0, SUN2, CHCHD6, HSPA5, KIF2A, PSMD3, KIF1B, SRSF5, PABPC4, KPNA2, NUP210, MRPS7, RTRAF, LSM2, ZBED4, SIRT4, SEC24A, SLC16A3, COX14, MPP2,
FKBP8, YBX3, RPL14, TRIM41, KSR1, USP8, MRM1, ENO1, C8orf33, UPF1, STAT2, AASS, CNP, CTNNA1, RPF2, ACTG2, LTV1, RPL4, MGMT, SLFN5, DNM1, HADHA, RAB11B, STBD1, PLCG1,
ERO1A, GTPBP2, S100A4, BAG2, IRS2, TUBA1C, CUL9, MAP3K2, HSP90AB2P, CLU, GATAD2A, MDH2, SENP3, RMDN1, SSR4, ACTA1, DENND3, PFKP, SV2A, ATP2A2, CTSG, FKBP10, NDUFA8, SLC1A5, PRDX3,
SLC39A7, MRPL4, SERBP1, SCARB2, BAD, NUDT21, TKT, RPL7A, RBMXL2, SMARCA1, RPL8, PGK1, SOD2, CYFIP1, WWP2, LGALS3BP, PTPN11, CYP2C8, KAT2A, CHGB, RPL28, C1QBP, ME2, SEC13, ASAH1,
M6PR, AHSA1, MRPL24, GAREM2, YWHAE, PGRMC1, H2AC7, DIS3, IGF2BP1, ATP5MF, SF3A1, TMEM33, PDCD6IP, NDRG1, HNRNPR, COPS5, PGAM5, GEMIN4, RANBP2, CDC37, ELOC, GADD45GIP1, ERBIN, GTF3C6, NEDD4,
MRPS15, SOS2, MRPL10, WDR5, KRT78, PTGES2, RPS9, ASPH, TXN, COQ8A, CLINT1, CAPN6, MRPL40, STAMBP, CSNK2A2, GAREM1, RPL7L1, VAV3, POLDIP2, RPS26, RPL18A, POLD1, ACTA2, HNRNPU, BIN1,
SARS2, WRNIP1, MRPS11, YBX1, ZNF207, NEK1, CSE1L, POLG, MRPL46, TMEM109, SH3PXD2A, CDK2, NIPSNAP1, ASAP1, SQSTM1, HDHD5, GABARAPL2, TIMMDC1, CSNK2A1, KRTAP4-12, MCAT, P4HA2, PLOD1, SRP9, TUBB6,
MAP7D1, WASF1, DDOST, NOMO2, ATP5F1C, AP1G2, MAIP1, ISCA1, LRPPRC, DDX19B, HNRNPL, MRPL22, ST13, NME1, PARS2, RBM15, KLF5, FYCO1, STT3A, SRSF3, SLC25A4, TRADD, CHCHD3, UBE3C, MYO1C,
YWHAB, AFG3L2, H1-10, CANX, ATP5F1A, H1-3, HECW2, PGAP1, KIF5B, GAB1, NCKAP1, TBC1D1, PSMD5, SRSF9, HNRNPA3, HSDL2, SHMT1, KRT77, MRPL54, ATP1A1, UQCRC2, DNAJA3, CSRP1, TCF7L2, HSPA6,
P3H1, TXNDC5, NRF1, MRPS23, H2AC20, ZNF510, MAD2L1, L3MBTL3, NDUFAF4, GRWD1, TCP1, LEMD3, ERRFI1, P4HB, LARS1, ABCB7, ERLIN2, H2BC12L, SLC25A5, GANAB, TEFM, MAST3, AKAP8L, ACOT9, RPL26L1,
FBL, AMPD1, HDAC5, SKP1, FLCN, MPO, PPP6R3, S100A9, RPL6, SLC25A11, MRPS24, RPS12, PUS1, MRPL51, EXOSC9, FARS2, FAM186B, SFXN1, RPS17, TMEM223, NSUN4, DARS1, GPD2, TFAM, MRPS16,
MTUS2, GPC4, EWSR1, PSMB6, ATG4A, SLC25A22, FAF2, PUSL1, H3C15, KLC2, DNM2, TMED10, KDM1A, ACTG1, MAT2A, PRDX2, NUP205, NUP98, LRRC4, AHCY, IPO8, MOV10, ETFA, PSMB4, FASTKD1,
SFMBT1, DHX15, CDIPT, LAGE3, BCAR1, PYCR2, SAMHD1, RPS23, HNRNPK, ATP5MG, SLC3A2, IDE, STIP1, RPL36, AP1G1, KIRREL1, SNRPC, DHX16, NUDT1, SET, HSPD1, RBBP7, EIF2B4, NISCH, GRPEL1,
YY1, SH2D5, TOMM22, TXNDC12, SMURF2, SNW1, TOR1AIP1, OPA1, BRIX1, DDX28, CAND1, KRT71, EXOSC4, ABLIM1, SNRNP70, EPB41L5, GUSB, AIFM1, VDAC1, POFUT2, EMD, DBT, RPL23A, WASL, NTPCR,
FASTKD2, IMMT, REEP1, TFG, IPO7, NDUFAF3, HIBCH, GRSF1, CALR, PRKAA1, CKMT1A, MAP1A, BAIAP2, TPR, VDAC2, SNRPB, TARS2, PIK3CA, TIMM50, PARD3, H2BC14, YTHDC2, CAPZA1, TRIM21, HSPA1B,
TMPO, SSR3, TUBB1, MRPS2, RASSF1, DDX3X, TUBB4A, FBXO6, RPL11, COPE, EIF3B, ATP5PO, RPS16, GPI, LBR, MRPL48, NUP93, TSR2, TIA1, MALSU1, SRSF7, ACAD9, MYO1D, NME4, SMARCB1,
TWNK, H2AC14, DGKA, MRPL58, RABEP1, ABCE1, STUB1, MRPS35, DLST, RAB11A, RAD23A, ELOB, PGRMC2, GAR1, CIZ1, NEFH, KARS1, TRRAP, YWHAZ, RFC3, WDR44, TUBB3, ARHGAP12, PLP2, CTSD,
STMN1, RPS28, NCLN, DOCK8, EIF4E2, SNRNP200, PARP1, SMARCC2, CCT6A, CCDC124, PRKCZ, CPT2, RRP1, ALDH3A2, TRUB2, ADRM1, EIF3I, SRPRB, ZC3H11A, PTBP1, SNRPG, TBC1D15, PPP2R1B, ILF3, HAT1,
DHX8, DNAJB6, STAT3, EPHX1, RBBP4, RHOT2, PGM3, FLAD1, IKBKG, TNPO3, GIGYF1, WIPF1, HSP90AB1, SDHA, AHCTF1, PTCD1, YWHAQ, RAB11FIP2, PDXK, H2AC19, MRPS30, RELA, CTNNB1, FAU, THOC2,
KIF1C, ILF2, HNRNPH2, NBPF8, PSMD2, ATP6V0D1, SLC25A10, APOD, KBTBD6, CCT7, EIF5A2, ACTR1B, LAS1L, RCC2, CPAP, NIP7, LRRC47, CBLB, CHTOP, MRPS21, MTRES1, KNDC1, MRPL11, PPP2R2B, RNPS1,
TOP1, VAT1, PIK3CB, PPP2R5C, CDC5L, GCDH, MTHFD1L, SEC24C, GLB1, SDHB, ALG1, NFKB1, PLRG1, MRPS5, MMAB, H2BC17, SNRPE, VCP, TUBB4B, YAE1, ZNG1F, BCKDHA, DHRS7, MRPL3, H2AZ2,
RPL27, DHX57, PMPCB, CSTB, TIMM23, NAP1L1, RAB10, HSPA4, TM9SF2, NIPSNAP2, YME1L1, RBSN, TGM3, DOCK9, KHDRBS1, FLNC, AGPAT5, GNB3, MRPL2, MRPS17, SIRPA, RAB6A, MARCKS, ADAR, SNX18,
KRT6C, STS, PI4KA, HSP90B1, SMAD4, RPS25, MTG1, CARM1, SHROOM2, KLC4, SLC25A21, KRT14, TAF15, SLC16A1, TTYH2, DUT, MRPL1, RADIL, TOR1A, NUP88, HNRNPDL, SF3B2, FOXK1, DHX36, EIF5A,
NDUFS1, SLC4A5, BEND5, DNM3, EEF1D, EPRS1, CCT3, CLN5, ASB18, AGER, HGS, RPSA, MAGED1, DDX3Y, C18orf32, HSPA9, MSH2, HSPA4L, CEPT1, KRT5, DOCK7, CALML5, UBE2C, HLA-B, MAP1LC3B,
NADK, MAOA, STRN4, MAX, H2AC4, RPL13A, PDCD1, CCDC47, MAST2, CYB5R3, KRT10, KEAP1, IRS4, IQGAP3, ATP1A2, RUVBL1, BUB3, IQGAP2, TUBB2B, TRA2A, CBS, RBM39, CTTN, ASAP2, TMEM62,
H2AJ, SMAD2, C3, CHCHD1, AGO2, MOGS, MAP1B, APOBEC3B, SYNE1, MRPL16, MRPL39, KCNH2, CMBL, MRPS6, PSMB3, PRPF19, SEC22B, TMEM205, SRSF10, NDUFS7, PPP2CB, XPNPEP3, RPLP2, VPS4A, ARHGAP20,
MARK2, HUNK, TNFRSF1B, RPL12, TP53BP2, GRB2, XPO1, DAZAP1, VAMP2, PKM, MSN, CCT8, GAB2, HP1BP3, WIPF3, ATG3, PLOD3, TMED2, DDX39A, SACM1L, STK4, VIM, RACK1, SMIM20, GTPBP10,
ITGB4, KIF23, TPP1, CD2AP, ECI1, IPO9, TNFRSF1A, HNRNPA2B1, WDFY3, PRPF39, DLD, A2M, MYCBP2, DDB1, NUP214, CMC1, CTSA, UBE2L3, TRMT10C, TSG101, RFT1, NOP2, LETM1, MRPL28, TSC2,
NCOA7, SLC25A1, MAP4K3, U2AF1, COX17, DDX19A, POLR1A, RBM22, H2BC18, COPG2, RBM15B, CEP250, TIAM1, CPT1A, NXF1, IFIH1, ATXN2L, SH3PXD2B, RAB11FIP1, DOK1, NDUFV1, PSMB1, DDX21, DYNC1LI1, MTIF2,
OAT, YTHDF2, SSR1, PSMC2, DAD1, MRPS14, TUBB2A, CBL, ALDH1B1, MTHFD2, JUP, ZNF148, AUP1, EPS15L1, HRNR, USP7, SYNJ1, PHB1, PLEC, NDUFA5, TIMM10, CSTA, KRT27, PTCD3, LYPLAL1,
BASP1, PRDX1, ADRB2, SCD, MARK3, DHX9, MCU, DDX1, NOA1, SPTAN1, RCN1, DDX20, AZU1, YLPM1, PDCD6, LYAR, PHGDH, LDHAL6A, RPL29, TFRC, KLHL12, IMPDH2, RRS1, TPI1, BAX,
HDAC4, FAM162A, SNRPD2, MICOS13, RNMT, UBE2S, POLRMT, SEC61A1, TUBA1A, PIK3R1, MIF, GLO1, RCBTB1, ATP5F1D, PMPCA, IARS1, EGFR, WDR77, ATP1B3, GID8, ZMPSTE24, RAB5C, ATP5PB, GTF2I, MRPL18,
H2BC12, GLUD1, ZC3H4, NUDT16L1, TUFM, DNAJB1, RPS3, HNRNPUL1, TEX10, STOML2, MRPS10, CKB, H2BC26, OXA1L, PFKFB2, GIT1, PSMB5, GAPDH, FARSA, RASSF5, GLA, TUBG1, NDUFS8, HNRNPF, DDX5,
NAT10, RPL22, PIK3AP1, HSPA7, SUPV3L1, LONP1, PRKCSH, DNAJA4, XPOT, NONO, TSR1, RPS7, LIMA1, SAFB2, MRRF, RAB3GAP2, NSMAF, GGH, PDZD11, PPP2R1A, RBM3, BZW1, WRN, YWHAG, U2SURP,
UNC80, GMPPA, RPL23, MRPS31, RPL10, DPM1, ERH, SNRPD1, ZC3HAV1L, NUP133, HEXA, WASF2, NDUFA13, KRT16, MOB1B, FAM53C, PNPT1, PMM1, H1-0, SHC1, CLTC, ACSL5, OSBPL8, AURKB, STK3,
RFC5, HNRNPAB, ADGRF5, METTL17, MYO6, PPP1CC, MBD3, DHRS7B, TTC1, NPM1, FANCI, ANXA2, GTF3C5, TUBA3C, DNAJB11, RPL7, CEBPZ, PRKAG1, RPL10L, ENO2, RPS18, MRPL47, CLNS1A, EEF1B2, RSL1D1,
HARS2, CAPZB, MTA1, AP2M1, H2BC3, ALDH18A1, PABPC1, H3-4, SLC2A1, SUCLA2, PRH2, RPTN, EIF2S1, H2BC7, PTPN18, SLC25A12, KLC3, CUL4A, NOMO3, ALDH8A1, MDM2, PRORP, ANAPC1, MSH6, BTF3
